# CLNS1A

Organism: Homo sapiens
Source: Harmonizome dataset Pathway Commons Protein-Protein Interactions
Set type: interacting protein
Association: protein-protein associations from low-throughput or high-throughput protein-protein interaction data
Measurement: association by data aggregation

chloride channel, nucleotide-sensitive, 1A. This gene encodes a protein that functions in multiple regulatory pathways. The encoded protein complexes with numerous cytosolic proteins and performs diverse functions including regulation of small nuclear ribonucleoprotein biosynthesis, platelet activation and cytoskeletal organization. The protein is also found associated with the plasma membrane where it functions as a chloride current regulator. Pseudogenes of this gene are found on chromosomes 1, 4 and 6. [provided by RefSeq, Feb 2009] (NCBI Entrez Gene Database, 1207)

Genes (744):
UBXN1, IQGAP1, POLR1B, CDK7, KIDINS220, LYAR, RALY, KPNB1, PRKAG1, NARS1, COPE, KRT1, CPSF7, AHNAK, TPR, TKT, SLC7A9, MCM6, DDOST, ACACA, NDRG1, YTHDF1, UBE2M, AFDN, SPTBN1,
KANK1, MRPS34, CAPZA2, WDR45, EIF3L, GNAI3, RPL15, SCOC, ALDOA, FLOT2, MYL12B, LSM6, NDUFA5, NPM1, BOLA2, KRT5, RPL14, RANBP9, SRRM1, HNRNPC, RPS10, ANXA1, MYO1C, PA2G4, VAPA,
GEMIN5, TUBB4A, FARSB, PIP4K2C, UIMC1, MAPK1, CLIC1, EIF2S3, CTNNA1, AGO3, ENY2, NUP210, SLC25A6, PRPF31, TFRC, PI4KA, NAF1, HNRNPDL, EIF4A3, ACOT13, VGF, VASP, NUFIP2, CPNE1, LSM3,
EIF3B, USP10, EFTUD2, CHUK, SEPTIN9, RPA2, SMAP2, MYH9, PSMA5, HSP90AB1, HSPA5, MRTO4, SLC25A1, AGO2, GEMIN4, RPS19, UBA52, SNRPA, STX4, ITGB1, ATP5F1C, GART, POLR1C, GNL2, ST13,
PRKAG2, SSB, YWHAB, SNX12, MPP1, PPP2R1A, KRI1, P4HB, PSMB1, RPS13, RPL24, QKI, CTTN, ARL2, RPL8, KPNA2, HADHA, LRRC59, RBM12, PRPSAP2, TAF2, PDCD10, RPS7, NDUFA9, RPL36,
SUB1, PAICS, GMPS, NOS2, RPL31, CCT3, NUP155, EEF1A1, PTGES3, POTEKP, HNRNPD, CLTB, NOP56, RPS17, EPB41L2, COXFA4, AP3M1, NAT10, H1-10, HSPD1, FUS, FSCN1, SEC24A, MYL4, RPL10A,
HMGB2, LBR, YTHDF2, PKM, SAP18, MSN, PTBP1, PABPC4, PSMG2, PPP5C, PUF60, PRP4K, PSMA6, TPD52L2, PFKFB3, ABCF1, SNRPF, PPP2CA, NUP214, NKTR, CBX3, UBC, PIP4K2A, GLUD1, NOLC1,
BMP2K, VBP1, TUBB6, SMN2, SF3B3, SNRPG, MAP4, SLC3A2, CAP1, CSNK2A1, PSMC6, SUN2, DDX1, RAD23A, RPN1, WDR77, PSMB2, CKAP4, GEMIN7, EIF5, ZYX, H2AC19, DCD, RPSA, UBB,
SCRIB, HNRNPM, PDIA6, CAPZB, YWHAE, RPL23, RPL28, ATAD3A, PPM1A, WDR6, TRPV4, THRAP3, ARPC3, PSMB5, RPL38, RBFA, VPS26A, ZRANB2, RPS25, PLIN3, MAPK3, HSP90AA1, LSM11, TLN1, HNRNPH2,
DHX30, RPS6, UTP18, NOP10, EPS15, BROX, TUBB3, USP15, U2AF1, DNAJB1, SPTAN1, H2AC1, ACLY, ILK, PPM1B, CKAP5, IDI1, SRSF3, ACTR3, NOL6, AP3D1, RPL7A, G6PD, FBXO6, RPL23A,
PABPC1, CTPS1, CADM1, PRPS2, USP5, RPL22, EEF1B2, SEC22B, TUBB4B, NHP2, PHB1, H2BC17, H1-1, ARHGAP21, AIMP2, CSNK1A1L, CWC22, LDHA, WDR26, ARHGEF6, RPS3A, RPS23, EIF2B4, ERH, SNW1,
RPL7, PSMD3, CLTC, CDC37, FERMT3, PTMS, EIF3J, SF1, EMG1, TRIP6, SCYL2, SNRPD2, EPN1, EIF4H, APOBEC3C, SPIN3, RPL21, UBE2N, SF3B2, STK38, ZW10, PFKL, HNRNPA2B1, CCT6A, TAB1,
TTLL12, AP2B1, SMURF1, SNRPB, PAFAH1B2, FDFT1, ASCC3, IGF2R, STOM, XRCC6, MRPS23, FAF1, PSMB3, NEDD8, RBBP4, WDR36, ELAVL1, RPAP2, RPLP2, IMPDH2, RNH1, PPP2R2D, ALDH1B1, DDX18, NONO,
DAB2, YWHAG, SPINDOC, SYNCRIP, KRT2, TTC9C, RAE1, ARF6, GEMIN2, STXBP3, SEC24C, SRRM2, TUBB, ACTBL2, LRRK2, SSR4, MRPL13, EIF3K, DIAPH1, PIP4K2B, ARHGEF1, UBL4A, PRKAA2, MCM2, RPLP0,
ARRB2, ZC3H18, RHOA, ATP5F1B, RAB10, MAPRE1, GSN, H2AZ2, CCT5, ADRM1, HNRNPA0, PPA1, ECPAS, STON2, NAP1L1, SERBP1, CLTA, C1orf35, NDUFA2, COMT, UBE2L3, SAG, RCC2, FASN, BZW2,
PELP1, ACTG2, RAB11FIP5, ONECUT1, TARBP2, MYCBP, NAPA, PSPC1, NAA10, UFC1, GAPDH, GDI2, TFAM, LASP1, G3BP1, EPB41L3, IGF2BP1, RANGAP1, HSPA9, LSM12, PRKAB1, ITGA2B, LCP1, HNRNPR, SETD1A,
SLC25A13, FLNA, ENO1, SET, HDAC1, RPLP1, TMA16, HNRNPH1, DDX3X, AP2A2, PDLIM1, OTOP2, CCT2, RNPS1, LSM2, EIF4A1, LIMA1, TNRC6B, EIF2AK4, TAF1, CAPZA1, NAA15, PPID, ESYT1, LRBA,
SAR1A, TUBA3C, OBSL1, ACTN4, RPL35, TRIM28, CSNK2B, HMGB1, HNRNPA1, SNRPD1, RPS8, AP2A1, NECAP2, SRSF9, SCML1, TUBA8, TRIM21, PGAM1, POLDIP3, CLIC2, SEPTIN2, NUMA1, PSMD13, AARS1, GLRX3,
SFPQ, EIF5B, RPN2, IFRD2, GSTO1, PDHB, QPCTL, RPS20, RPL27A, NUP205, SRP14, ILF3, DPY30, KARS1, SLC25A5, RPS24, ARPC4, USP39, CPSF6, IPO4, HSPG2, YWHAQ, NACA, ATP1A3, DBN1,
SF3A3, EPB41L1, SND1, SLC25A3, GALE, RPL29, SRSF1, SDHA, SF3B1, DKC1, CDK3, VPS28, ATAD3B, SPIN1, XRCC5, SEC23B, RPS15, SNAP23, FLNB, RPL3, PRKAA1, DIMT1, UBD, RAB5C, GEMIN6,
RUVBL2, KRT18, ATXN2L, LPP, PHB2, LSM10, HNRNPU, RPS27, TRAP1, STIP1, TUBA1C, KANK2, ARR3, GCN1, GAR1, HSPA12A, PHGDH, BAG2, LEO1, GPATCH8, PFDN2, GID8, ITGA4, PRDX6, SMCHD1,
RAB7A, TMOD3, PDCD5, FAU, VPS35, KRT10, DCAF1, GTPBP4, UBR5, EIF2B2, PRMT5, DBT, AP3B1, DHX40, DDX20, PDLIM5, HSPA8, RTCB, ATG13, MDN1, POLR1A, MOB1A, SNRPE, SNRPN, HDAC2,
NDUFV2, DLD, H2AC21, KRT31, CAND1, TARS1, NOP58, MRPL45, PNN, LRRC4, RPL5, ANP32B, HNRNPK, LGALS3, ALYREF, EIF4A2, CORO1C, IGF2BP3, ARRB1, OXA1L, PRDX3, ATP6V1B2, RAC1, FLOT1, ESYT2,
MLLT3, G3BP2, TMEM33, RTRAF, MRPS6, RSU1, IPO5, PCNA, FN1, RPL6, CWC27, MACF1, ITGAV, TPM3, IPO8, AP2M1, RPL12, NUCLEOLIN, RAB11B, EMD, ACTB, ACIN1, RPL18, CSNK2A2, TUBA4A,
NAPG, TK1, DYNLL1, EIF3F, EEF1D, DDB1, ATIC, VANGL1, MAP1B, HNRNPF, C1QBP, ERLIN2, CNN2, MDH2, MAGOH, DGKZ, PRMT1, MRPS28, RAB35, RAP2B, EEF1A2, DDX47, OLA1, NUP188, RPS26,
HSPA1L, PPP4R2, RPL13A, HTATSF1, NDUFS3, PICALM, IPO9, PSMG1, CAMK2D, HMGA1, PDAP1, SUPT5H, DDX6, RBM10, CACYBP, RPS21, MYL6, PPP2R1B, COPB1, CCT4, NUP62, NCBP1, RPL4, YBX1, CLIC5,
OTUD4, CFL1, XPO1, SNU13, ARPC5L, TGM2, CNOT1, ITGA5, ATP5F1A, SDC3, SIPA1, KIF11, DICER1, ANXA2, RPS16, TUBB2A, RPS3, CALM1, H2BC11, CELF2, DHCR7, AP3S1, SRI, LGALS1, TCOF1,
HAT1, LDHB, ULK2, YBX3, S100A6, CDK13, EIF4B, MYH10, PABPC3, YWHAZ, FEN1, POLR2C, SEC61B, H1-5, TRNT1, PAN2, PRKCB, AKR1C1, COPRS, RPA1, CORO1B, YWHAH, PFKP, EEF2, PGAM5,
TUBA1A, SNRPD3, VIM, HSPA1B, PLS3, GSTK1, SSBP1, DYNC1H1, KCNAB1, BCLAF1, PLA2G12A, VCL, RAP1B, PRPF19, PGK1, RCC1, CAPN1, DGKE, MIF, CSNK1D, SNRNP70, UBA2, FBL, PIR, PPP1R12A,
RUVBL1, YES1, PUM1, PSMD11, OSTF1, EPB41, PRKAB2, BAG6, UBQLN1, PPP1CA, PSMA2, POLR1F, DNAJA1, CTNND1, DHX15, MCM3, PRPF4, H2BC12L, QARS

Link: http://www.ncbi.nlm.nih.gov/gene/1207
